Disease: spermatogenic failure 37
Species: Homo sapiens
Database: Rat Genome Database disease ontology annotations
Description: A spermatogenic failure characterized by multiple morphologic abnormalities of the flagella, asthenoteratozoospermia, and infertility that has material basis in homozygous or compound heterozygous mutation in the TTC21A gene on chromosome 3p22.2.
Identifier: DOID:0111927
Synonyms: SPGF37
Parent terms: is a autosomal recessive disease; is a spermatogenic failure
Evidence codes: IAGP association of genotype and phenotype

Genes annotated directly (1):
- TTC21A (tetratricopeptide repeat domain 21A): IAGP from ClinVar; IAGP from OMIM; IAGP from ClinVar PMID:25741868
